Organism: Homo sapiens
Source: DoRothEA, low-confidence levels D and E
Confidence scale: A (highest, curated) to E (lowest, predicted from motifs or co-expression)

Confidence E, positive mode of regulation (130):
- MOK (MOK protein kinase)
- MDH1B (malate dehydrogenase 1B)
- KRABD1 (KRAB domain containing 1)
- GCAT (glycine C-acetyltransferase)
- SPMIP6 (sperm microtubule inner protein 6)
- TKFC (triokinase and FMN cyclase)
- OGDHL (oxoglutarate dehydrogenase L)
- PEX39 (peroxisomal biogenesis factor 39)
- EVI5L (ecotropic viral integration site 5 like)
- LEKR1 (leucine, glutamate and lysine rich 1)
- CLCNKA (chloride voltage-gated channel Ka)
- TTC34 (tetratricopeptide repeat domain 34)
- ASL (argininosuccinate lyase)
- DHRS11 (dehydrogenase/reductase 11)
- VWA2 (von Willebrand factor A domain containing 2)
- CFAP276 (cilia and flagella associated protein 276)
- BEX1 (brain expressed X-linked 1)
- NOXA1 (NADPH oxidase activator 1)
- RAB26 (RAB26, member RAS oncogene family)
- LYRM9 (LYR motif containing 9)
- TTC29 (tetratricopeptide repeat domain 29)
- CCDC57 (coiled-coil domain containing 57)
- PEX11G (peroxisomal biogenesis factor 11 gamma)
- WDR54 (WD repeat domain 54)
- SMIM10L2B (small integral membrane protein 10 like 2B)
- FTCD (formimidoyltransferase cyclodeaminase)
- DNAJC30 (DnaJ heat shock protein family (Hsp40) member C30)
- FANK1 (fibronectin type III and ankyrin repeat domains 1)
- STPG3 (sperm-tail PG-rich repeat containing 3)
- RASL10A (RAS like family 10 member A)
- CCDC188 (coiled-coil domain containing 188)
- SMIM5 (small integral membrane protein 5)
- RTL9 (retrotransposon Gag like 9)
- TECTA (tectorin alpha)
- SLC7A4 (solute carrier family 7 member 4)
- ATG9B (autophagy related 9B)
- MYT1 (myelin transcription factor 1)
- CTNNBIP1 (catenin beta interacting protein 1)
- STX16-NPEPL1 (STX16-NPEPL1 readthrough (NMD candidate))
- LMTK1 (lemur tail kinase 1)
- BEX2 (brain expressed X-linked 2)
- INHA (inhibin subunit alpha)
- PIERCE1 (piercer of microtubule wall 1)
- UBXN11 (UBX domain protein 11)
- B9D1 (B9 domain containing 1)
- MAGED1 (MAGE family member D1)
- CITED1 (Cbp/p300 interacting transactivator with ED-rich tail 1)
- SYNE4 (spectrin repeat containing nuclear envelope family member 4)
- ODAD4 (outer dynein arm docking complex subunit 4)
- CT62 (cancer/testis associated 62)
- TMEM179 (transmembrane protein 179)
- CCDC33 (coiled-coil domain containing 33)
- KIF9 (kinesin family member 9)
- AKR7A3 (aldo-keto reductase family 7 member A3)
- NME5 (NME/NM23 family member 5)
- TTLL10 (tubulin tyrosine ligase like 10)
- C6orf136 (chromosome 6 open reading frame 136)
- DNAAF1 (dynein axonemal assembly factor 1)
- RIIAD1 (regulatory subunit of type II PKA R-subunit domain containing 1)
- CFAP119 (cilia and flagella associated protein 119)
- PCSK4 (proprotein convertase subtilisin/kexin type 4)
- ZNF135 (zinc finger protein 135)
- SPTBN4 (spectrin beta, non-erythrocytic 4)
- IQCC (IQ motif containing C)
- PRR22 (proline rich 22)
- TTC8 (tetratricopeptide repeat domain 8)
- BBS5 (Bardet-Biedl syndrome 5)
- HSD17B8 (hydroxysteroid 17-beta dehydrogenase 8)
- MOB1A (MOB kinase activator 1A)
- PDE6B (phosphodiesterase 6B)
- NDUFV1 (NADH:ubiquinone oxidoreductase core subunit V1)
- CCDC106 (coiled-coil domain containing 106)
- DUSP15 (dual specificity phosphatase 15)
- LCN12 (lipocalin 12)
- RAB36 (RAB36, member RAS oncogene family)
- BRSK1 (BR serine/threonine kinase 1)
- C1orf94 (chromosome 1 open reading frame 94)
- FBXW9 (F-box and WD repeat domain containing 9)
- CALY (calcyon neuron specific vesicular protein)
- CYSRT1 (cysteine rich tail 1)
- CCDC183 (coiled-coil domain containing 183)
- MOGAT2 (monoacylglycerol O-acyltransferase 2)
- SLC25A35 (solute carrier family 25 member 35)
- NPEPL1 (aminopeptidase like 1)
- EME2 (essential meiotic structure-specific endonuclease subunit 2)
- COQ4 (coenzyme Q4)
- NMRAL1 (NmrA like redox sensor 1)
- CNNM4 (cyclin and CBS domain divalent metal cation transport mediator 4)
- MRPL2 (mitochondrial ribosomal protein L2)
- DNAI1 (dynein axonemal intermediate chain 1)
- ZNF837 (zinc finger protein 837)
- PLEKHG4B (pleckstrin homology and RhoGEF domain containing G4B)
- SLC29A4 (solute carrier family 29 member 4)
- CCDC187 (coiled-coil domain containing 187)
- IGFALS (insulin like growth factor binding protein acid labile subunit)
- TMEM130 (transmembrane protein 130)
- TAF7L (TATA-box binding protein associated factor 7 like)
- KLHDC9 (kelch domain containing 9)
- KLHL22 (kelch like family member 22)
- DYNLRB2 (dynein light chain roadblock-type 2)
- POFUT2 (protein O-fucosyltransferase 2)
- PIGQ (phosphatidylinositol glycan anchor biosynthesis class Q)
- WNK4 (WNK lysine deficient protein kinase 4)
- TMEM17 (transmembrane protein 17)
- DDX25 (DEAD-box helicase 25)
- CFAP221 (cilia and flagella associated protein 221)
- OBSCN-AS1 (OBSCN antisense RNA 1)
- PYCR3 (pyrroline-5-carboxylate reductase 3)
- ARHGAP39 (Rho GTPase activating protein 39)
- DZANK1 (double zinc ribbon and ankyrin repeat domains 1)
- LINGO4 (leucine rich repeat and Ig domain containing 4)
- FBXO16 (F-box protein 16)
- PHF21B (PHD finger protein 21B)
- BEST4 (bestrophin 4)
- C2orf81 (chromosome 2 open reading frame 81)
- RBM11 (RNA binding motif protein 11)
- DIPK1B (divergent protein kinase domain 1B)
- ZNF512B (zinc finger protein 512B)
- NTN5 (netrin 5)
- PIGB (phosphatidylinositol glycan anchor biosynthesis class B)
- DRC1 (dynein regulatory complex subunit 1)
- IFT122 (intraflagellar transport 122)
- CFAP46 (cilia and flagella associated protein 46)
- SPAG6 (sperm associated antigen 6)
- MAGED2 (MAGE family member D2)
- HID1 (HID1 domain containing)
- ZFR2 (zinc finger RNA binding protein 2)
- PLEKHD1 (pleckstrin homology and coiled-coil domain containing D1)
- C1orf159 (chromosome 1 open reading frame 159)
- PBX4 (PBX homeobox 4)

Transcription factor: ZSCAN1 (zinc finger and SCAN domain containing 1)
